microRNA set: phenylethylamine metabolic process (GO:0042443)
Species: Mus musculus
Database: miEAA, GO Annotations indirect mature

microRNAs (13):
mmu-miR-145a-5p, mmu-miR-199a-5p, mmu-miR-2861, mmu-miR-3059-5p, mmu-miR-3086-3p, mmu-miR-3091-3p, mmu-miR-328-3p, mmu-miR-331-3p, mmu-miR-486a-5p, mmu-miR-486b-5p, mmu-miR-532-3p, mmu-miR-574-5p, mmu-miR-692
